Transcription factor: E2F2 (E2F transcription factor 2)
Species: Homo sapiens
Database: ChEA3 tissue library, lymphatic
Content: genes co-expressed with the factor in samples of this tissue

Co-expressed genes (300):
TFDP2, ELOVL4, UGT3A2, IKZF2, CD1A, PITPNM2, TCF12, CALN1, CHRNA3, RAG2, CD1B, CD1E, MKI67, SATB1, PTCRA, TSHR, UHRF1, NEIL3, SLC7A3, STMN1, MAP1A, ARPP21, GAL3ST4, SCAI, CEP128,
TRBV4-3, TBC1D19, TRBC2, LEF1, CD8B2, DNTT, MTA3, CCR9, TENM1, BHLHE23, PAFAH2, CAMK4, TOP2A, GSE1, OR10T2, TERT, TRBV12-5, RAG1, ASPM, RP11-723O4.6, TRBV5-7, PLCL1, TTK, EPHB6, SMPD3,
SH2D7, RPL7P45, LDLRAD4, SH3GL3, CDK6, N4BP2, BCL11B, NLGN4X, TCF7, LAIR1, EI24P2, GAPDHP37, LZTFL1, CCDC171, MTCO2P1, SRY, THEMIS, TRBV12-4, GPRASP3P1, SSBP2, OPALIN, GRAP2, TMPO, FBXL12, CD8B,
H2BC12L, TRBV3-2, AOX3P, PXYLP1, AQP3, H2BC7, SSTR3, H2AC8, TRBV8-2, NSD2, RPL17P3, OR10T1P, ZNF280D, TUBB, MCHR1, H2AC14, CCL25, MYB, CCR12P, H2BC13, CHD1, AC007253.1, NCAPD2, TRAJ11, TRBV12-3,
ARL5C, HMGN2, H2BC9, DRP2, GJB6, TTC7A, MAL, RAD23BP1, H2BC27P, NMNAT1P1, ADA, TRAJ13, H2AC16, HSPA8P20, TRAJ40, KNL1, RP11-114N19.5, H2AC20, ATAD5, H2BC6, NAT14, TRAJ38, TRBV6-7, VWC2L, IGHVIII-44,
H3C4, MOB1B, RP11-424C20.2, TRBV15, H3C10, TBATA, KIF15, KIF11, H2BC14, HDAC7, ARID2, ABCF2P2, BUB1B, CD3G, SLC46A2, NUSAP1, RPL35AP18, SKA3, H4C1, RBBP4, H2BC17, TRAJ51, LCK, PRSS59P, ADGRB2,
HNRNPA3P11, H3C11, H4C11, KIF18B, ADORA2A, RNASEH2B, PPP1R1C, PLCH1, TRBC1, OR10K2, USP32P3, CFC1, TRBV9, H4C3, CBX5, MED13L, SOX4, H3C2, PTGDR2, TRBV30, H3C7, GNA15, DLGAP5, LBR, KIF24,
BRIP1, KIF14, ARHGAP19, TRBV1, CYP2U1, TRBV8-1, CIB2, H3C8, SLC7A6, PSMB11, MSI2, MDM4, PRKCG, RFWD3, DCK, DGKA, TRBV10-3, CBX2, RP11-666F17.2, SMC2, FOXN1, PTP4A2, SLIT1, TRBV6-5, NUCB2,
H2BC4, ZNF496, ZBED2, H2BC5, TRBV5-6, HIPK1, ESPL1, CEP85L, H2AC19, MACROH2A1, CCNB2, PRSS16, H2BC3, H2BC10, ST8SIA2, SNRPFP2, IGHV3-19, ABCD3, AL109927.1, CUX1, TPX2, H2AC13, NREP, BUB1, IGHVII-43-1D,
KCNA2, RP11-764I5.1, H2AC17, LETM1, FAM163A, SGO2, MCM7, H4C14, PDS5B, EDEM1, TRBV4-1, FANCI, TRAJ7, IGHV3-37, OR10K1, TRBV4-2, ANAPC1P1, AC006994.1, AOX2P, H3C3, DEPDC1B, H4C6, SP4, CIT, SMC4,
TRBV20-1, TRBJ1-5, IGHVIII-38-1, DEFA6, KIF18A, KCNG3, CTB-14A14.2, H4C4, KIFC1, IL36A, TRAJ14, CENPF, AC074375.1, STIL, CDCA2, ATP10B, TRBV5-5, KIF22, ARHGAP11A, PI4KA, FOXO6, C21orf58, WDR62, HJURP, PCSK5,
HCFC1, RP1-34B20.21, TOX2, H1-5, ITPR2, AFF2, RP11-17E4.1, NCAPG2, DTL, TRAV40, TRBV6-2, E2F8, IRS4, RTL10, RAB42, ABCG4, AB019438.66, ITGA4, DNA2, CDCA7, MPHOSPH9, FBXO5, EPX, EZH2, C11orf16
